Organism: Homo sapiens
Source: Enrichr library Rummagene signatures
Set type: gene sets mined from supplementary tables of open-access papers
Resource: https://rummagene.com/

Labelled down (229):
ADCY1, ADGRG1, AGAP1, AIP, ALDH9A1, ANXA4, ANXA5, ARL3, ARPC1B, ARPC4, ATP13A1, ATP1B3, ATP2A3, ATP2C1, ATP5F1B, ATP5ME, ATP5MK, ATXN10, AZIN1, BCCIP, BOLA3, C1QBP, CALM2, CCT5, CD99,
CD99L2, CELA3A, CELA3B, CERCAM, CERK, CHM, CLPS, CNTN1, COMMD1, COPS9, COTL1, COX7B, CPA1, CPA2, CPB1, CPD, CRIM1, CRIP2, CRMP1, CSTB, CTNND2, CTRB1, CTRB2, CTRC, DDOST,
DIDO1, DIP2C, DMAC1, DMAP1, DNAJC15, DNASE2, EDIL3, EIF1AX, EIF1AY, EMC1, ENPP1, FAF1, FEZ2, FGF12, FGF14, FGFR1, FSTL5, FXYD3, FYTTD1, GLG1, GNAZ, GNG4, GRSF1, GSN, GTF3C1,
H2AZ1, HIPK2, HOMER1, HOMER2, HOOK3, HOPX, HS2ST1, HSPA13, HYOU1, IMPDH2, IRX2, ISOC2, ITGB1, IVNS1ABP, KDM1A, KIDINS220, KIF5B, KRT10, LARP4B, LDHA, LMO7, MAFB, MAN1A1, MANF, MBNL1,
MED13, MEIS3, MEIS3P1, MEIS3P2, MRPL3, MRPL51, MRPL52, MRPS6, MSI2, MUC13, MYO1D, NAV1, NBEA, NCALD, NCOR2, NDUFA13, NELFCD, NIPSNAP2, NME1, NOL4, NPTN, NPY, NQO2, NR1D2, NRCAM,
NUAK1, NUDT4, OAZ1, PAM, PAPSS2, PCSK1, PCSK2, PCYOX1, PDE10A, PDE8B, PDHB, PDK3, PDK4, PEG10, PEPD, PLA2G1B, PNLIP, POLR2E, POLR2F, POLR2K, POLR2L, PPM1L, PPP2R1A, PRKACB, PRKAR1A,
PRKCE, PRMT1, PRSS1, PRSS2, PRSS3, PRSS3P2, PTPN2, PTPRF, PTS, REG1A, REG1B, RPH3AL, RPN2, RPS6KA3, RTL8A, RTL8B, RTL8C, S100A11, S100A6, SBF2, SCAMP1, SCGN, SCRN1, SERF2, SERINC3,
SH3KBP1, SLC25A4, SLC30A9, SLC35F6, SLC39A6, SLC7A2, SLIRP, SMIM24, SMOC1, SNAP25, SNRPD3, SNRPG, SNRPGP15, SOAT1, SPINK1, SPINK4, SPRYD3, ST14, STX8, STXBP2, SUCLA2, SYNPO, SYT13, SYT4, SYT5,
TBCB, TFRC, TM9SF2, TMED7, TMED7-TICAM2, TMED8, TMEM126A, TMEM176B, TMEM33, TMSB4X, TNFRSF21, TRIB1, TTC3, TUBA1B, TUBB, TULP4, UBB, UQCR10, USP5, VIM, VKORC1L1, VWA5B2, WASL, YIPF6, YWHAQ,
ZC3H11A, ZC3H11B, ZDHHC14, ZNRF1

Set: PMC9483809-mmc7.xlsx-Sheet1-T2D Down
Study: PMC9483809
